# MP_DECREASED_SOLEUS_WEIGHT

Organism: Mus musculus
Source: MSigDB 2026.2.Mm, Mammalian Phenotype Ontology

reduction in the weight of the superficial flat broad muscle of the calf that is responsible for plantar flexion of the foot

Members (11):
- Kbtbd13 (kelch repeat and BTB (POZ) domain containing 13)
- Apobec2 (apolipoprotein B mRNA editing enzyme, catalytic polypeptide 2)
- Sacs (sacsin)
- Zfp106 (zinc finger protein 106)
- Ttn (titin)
- Col13a1 (collagen, type XIII, alpha 1)
- Nfatc3 (nuclear factor of activated T cells, cytoplasmic, calcineurin dependent 3)
- Selenon (selenoprotein N)
- Ifrd1 (interferon-related developmental regulator 1)
- Ppargc1a (peroxisome proliferative activated receptor, gamma, coactivator 1 alpha)
- Ky (kyphoscoliosis peptidase)

Exact source: MP:0009426
